Organism: Homo sapiens
Source: Rat Genome Database disease ontology annotations
Evidence codes: IAGP association of genotype and phenotype

Genes annotated directly (1):
- MYO9A (myosin IXA): IAGP from ClinVar; IAGP from OMIM; IAGP from ClinVar PMID:25741868; 2 more

Disease: Congenital Myasthenic Syndrome 24
Identifier: DOID:9009246
Synonyms: CMS24; MYO9A-RELATED CONDITION; presynaptic congenital myasthenic syndrome-24
Parent terms: is a congenital myasthenic syndrome
